# ICX5609220

Organism: Homo sapiens
Source: Probes & Drugs

Targets (16):
- ALDH1A1 (aldehyde dehydrogenase 1 family member A1): biochemical pActivity 4.5
- ALOX15 (arachidonate 15-lipoxygenase): biochemical pActivity 4.8
- CASP1 (caspase 1): biochemical pActivity 4.4
- CYP1A2 (cytochrome P450 family 1 subfamily A member 2): biochemical pActivity 6.7
- CYP2C19 (cytochrome P450 family 2 subfamily C member 19): biochemical pActivity 4.5
- CYP3A4 (cytochrome P450 family 3 subfamily A member 4): biochemical pActivity 6.5
- FBXO3 (F-box protein 3): biochemical pActivity 4.4
- HPGD (15-hydroxyprostaglandin dehydrogenase): biochemical pActivity 4.5
- HSD17B10 (hydroxysteroid 17-beta dehydrogenase 10): biochemical pActivity 4.5
- KDM4E (lysine demethylase 4E): biochemical pActivity 4.45
- KMT2A (lysine methyltransferase 2A): biochemical pActivity 4.4
- MAPK1 (mitogen-activated protein kinase 1): biochemical pActivity 4.9
- MAPT (microtubule associated protein tau): biochemical pActivity 4.85
- MEN1 (menin 1): biochemical pActivity 4.4
- PDGFRA (platelet derived growth factor receptor alpha): biochemical pActivity 7.48
- PDGFRB (platelet derived growth factor receptor beta): biochemical pActivity 7.48
